# receptor-mediated endocytosis

Organism: Bos taurus
Source: Gene Ontology annotations
Aspect: biological process
Evidence codes: IBA biological aspect of ancestor; IEA electronic annotation; ISS sequence or structural similarity

An endocytosis process in which cell surface receptors ensure specificity of transport. A specific receptor on the cell surface binds tightly to the extracellular macromolecule (the ligand) that it recognizes; the plasma-membrane region containing the receptor-ligand complex then undergoes endocytosis, forming a transport vesicle containing the receptor-ligand complex and excluding most other plasma-membrane proteins. Receptor-mediated endocytosis generally occurs via clathrin-coated pits and vesicles.

Genes annotated directly (4):
- TMEM108 (transmembrane protein 108): involved in, ISS; IEA
- ADRB2 (adrenoceptor beta 2): involved in, ISS; IEA
- CLEC9A (C-type lectin domain containing 9A): involved in, IEA; IBA
- PLA2R1 (phospholipase A2 receptor 1): involved in, ISS; IBA; IEA

Genes annotated directly: involved in, IEA (19):
- APOE (apolipoprotein E)
- ARRB1 (arrestin beta 1)
- ARRB2 (arrestin beta 2)
- CXCL16 (C-X-C motif chemokine ligand 16)
- F1MKZ6
- GAK (cyclin G associated kinase)
- HIP1R (huntingtin interacting protein 1 related)
- HMMR (hyaluronan mediated motility receptor)
- LDLR (low density lipoprotein receptor)
- LYVE1 (lymphatic vessel endothelial hyaluronan receptor 1)
- MSR1 (macrophage scavenger receptor 1)
- PICALM (phosphatidylinositol binding clathrin assembly protein)
- PLXNB2 (plexin B2)
- SDC1 (syndecan 1)
- SORL1 (sortilin related receptor 1)
- STAB2 (stabilin 2)
- TFR2 (transferrin receptor 2)
- TFRC (transferrin receptor)
- VLDLR (very low density lipoprotein receptor)

Genes annotated directly: involved in, IBA; IEA (4):
- AMN (amnion associated transmembrane protein)
- LRP1 (LDL receptor related protein 1)
- LRP2 (LDL receptor related protein 2)
- SCARB2 (scavenger receptor class B member 2)

Genes annotated directly: involved in, ISS (6):
DNM2, WASF1, SNX17, MICALL1, RNASEK, PPT1

Genes annotated directly: involved in, IBA (8):
CD36, CLN3, LMBR1L, DNAJC13, LDLRAD3, LOC518526, LY75, CLTC

Further genes annotated to more specific terms (53):
- AP2B1 (adaptor related protein complex 2 subunit beta 1)
- GRB2 (growth factor receptor bound protein 2)
- FCGR3A (Fc fragment of IgG, low affinity IIIa, receptor (CD16a))
- SNAP91 (synaptosome associated protein 91)
- CLTB (clathrin light chain B)
- HGS (hepatocyte growth factor-regulated tyrosine kinase substrate)
- STON1 (stonin 1)
- FCMR (Fc mu receptor)
- CALCRL (calcitonin receptor like receptor)
- SNX1 (sorting nexin 1)
- SLC9B2 (solute carrier family 9 member B2)
- GRK2 (G protein-coupled receptor kinase 2)
- GRK4 (G protein-coupled receptor kinase 4)
- DNAJC6 (DnaJ heat shock protein family (Hsp40) member C6)
- TPCN2 (two pore segment channel 2)
- INPP5F (inositol polyphosphate-5-phosphatase F)
- FCER1G (Fc epsilon receptor Ig)
- AP2M1 (adaptor related protein complex 2 subunit mu 1)
- CXCL8 (C-X-C motif chemokine ligand 8)
- DRD3 (dopamine receptor D3)
- CAV1 (caveolin 1)
- CLTA (clathrin light chain A)
- RAMP2 (receptor activity modifying protein 2)
- CAV2 (caveolin 2)
- LOC529992 (phosphatidylinositol-binding clathrin assembly protein)
- SYK (spleen associated tyrosine kinase)
- FCHO1 (FCH and mu domain containing endocytic adaptor 1)
- FCHO2 (FCH and mu domain containing endocytic adaptor 2)
- AP2S1 (adaptor related protein complex 2 subunit sigma 1)
- ENTHD1 (ENTH domain containing 1)
- ITGB1 (integrin subunit beta 1)
- AP2A2 (adaptor related protein complex 2 subunit alpha 2)
- PIKFYVE (phosphoinositide kinase, FYVE-type zinc finger containing)
- LMBRD1 (LMBR1 domain containing 1)
- AP3M1 (adaptor related protein complex 3 subunit mu 1)
- EPN1 (epsin 1)
- SAG (S-antigen visual arrestin)
- HSPA8 (heat shock protein family A (Hsp70) member 8)
- SGIP1 (SH3GL interacting endocytic adaptor 1)
- SIGLEC1 (sialic acid binding Ig like lectin 1)
- ARHGEF37 (Rho guanine nucleotide exchange factor 37)
- GPR107 (G protein-coupled receptor 107)
- CD81 (CD81 molecule)
- EPS15 (epidermal growth factor receptor pathway substrate 15)
- ITGB2 (integrin subunit beta 2)
- NEDD4 (NEDD4 E3 ubiquitin protein ligase)
- MYO6 (myosin VI)
- SNCA (synuclein alpha)
- RAMP3 (receptor activity modifying protein 3)
- RAB31 (RAB31, member RAS oncogene family)
- FNBP1L (formin binding protein 1 like)
- ARR3 (arrestin 3)
- CD9 (CD9 molecule)

Identifier: GO:0006898
Synonyms: receptor mediated endocytosis
Parent terms: is a endocytosis; is a vesicle-mediated transport
Child terms with annotated genes: receptor-mediated endocytosis of virus by host cell (6); receptor internalization (33); clathrin-dependent endocytosis (27); receptor-mediated endocytosis involved in cholesterol transport (1); endocytic iron import into cell (1); Fc receptor-mediated immune complex endocytosis (2)
